AOC3
Homo sapiens, Harmonizome dataset Pathway Commons Protein-Protein Interactions

amine oxidase, copper containing 3. This gene encodes a member of the semicarbazide-sensitive amine oxidase family. Copper amine oxidases catalyze the oxidative conversion of amines to aldehydes in the presence of copper and quinone cofactor. The encoded protein is localized to the cell surface, has adhesive properties as well as monoamine oxidase activity, and may be involved in leukocyte trafficking. Alterations in levels of the encoded protein may be associated with many diseases, including diabetes mellitus. A pseudogene of this gene has been described and is located approximately 9-kb downstream on the same chromosome. Alternative splicing results in multiple transcript variants. [provided by RefSeq, Apr 2013] (NCBI Entrez Gene Database, 8639)

Link: http://www.ncbi.nlm.nih.gov/gene/8639
Set type: interacting protein
Association: protein-protein associations from low-throughput or high-throughput protein-protein interaction data
Measurement: association by data aggregation

Genes (4):
ATP4A, PRRG4, VAV1, MYBPC2
